mammalian phenotype (part 2 of 3)
Mus musculus (genes given as human orthologs), Harmonizome dataset MPO Gene-Phenotype Associations

the observable morphological, physiological, behavioral and other characteristics of mammalian organisms that are manifested through development and lifespan (Mammalian Phenotype Ontology, MP_0000001)

Link: http://www.informatics.jax.org/searches/Phat.cgi?id=MP:0000001
Set type: phenotype
Association: gene-phenotype associations from phenotyping studies of knockout mice
Measurement: association by various assays depending on phenotype

Genes, continued:
G6PD, SKIL, CHST3, SHH, KLHDC2, RAD23B, TMOD3, CRYGD, MTNR1A, CATSPER4, LTBP1, GPRC5A, BCL2L11, USP1, PPP1R3B, NELL1, FCGR2A, SLC1A7, RGS11, FZD9, SMARCA1, SETD7, SLC12A2, EIF2B2, PCDH18,
PPM1L, UCP2, ARTN, INVS, LHFPL5, SYCP1, ESR1, NHERF4, RAMP1, SH3TC2, DKK4, RPL24, MSMO1, SLC23A1, LY86, ERN2, EBI3, AGER, GIGYF2, B2M, WASL, SMARCA2, PLA2G2D, CYSLTR2, DLX6,
SKIDA1, HSD17B7, DNM3, ARHGAP25, IER3, CERK, GCKR, SRA1, ZPBP, NLRP1, ALPL, SLC22A2, SASH3, CLIC1, ATP13A2, CXADR, TNIK, LAMP1, PER1, FKBP5, CAMK2A, AKAP9, LALBA, EPB41, CGN,
SYCE2, JMJD6, LAG3, COL6A1, SUN2, EPHX1, OED, ETV1, RASA1, GPR107, TSC2, TBX15, TRAK1, VAC14, PDLIM3, EXOC6, DERL2, NR2E3, ZBTB33, HLA-G, GABRA5, E2F4, SLX4, SST, BUB1,
CPSF3, COIL, MCM8, ADRB1, BTG2, NLRX1, TAF7L, GLB1, UBP1, ROBO1, CCKAR, CD83, H2AZ1, CD34, HP1BP3, HSPD1, TTPA, ADAMTS18, MIR9-3, ANGPTL3, GLMP, RSBN1, KMO, PEX11A, NFIL3,
RTP1, FOSL1, MCM3, NAT2, ADRA2A, UHMK1, HCRTR1, CARMIL2, MFGE8, EEF2K, LY9, TES, SRMS, TLR2, TPD52L2, SYT11, NECTIN1, IVL, DST, SRSF10, TOP1, LRP8, MTARC2, ABCC8, BARX1,
ABCG2, ADAM1A, TJP2, FRYL, PEX2, CCR5, ST3GAL2, MUTYH, ATN1, IAPP, MEGF10, HVCN1, PTPRN, STAT5A, ATP6V1B1, MRO, DUSP4, BCS1L, FSTL4, ARPC2, ARX, ZFP36, RNLS, PPP1R14C, VEGFC,
TERF1, APOA2, ADAM18, SRSF3, CD47, RSPH1, KCNA1, APBA3, SH2D4A, KCNK2, CLIC5, CD207, LYNX1, PIK3R5, DNAI1, GPR143, NRN1, TRIM72, MIR140, GPR19, CDC20, CCDC40, PIM3, BABAM2, TPBG,
FMR1, DDOST, RHOC, ARSG, PRKACA, FSTL3, ALKBH3, GGT5, LAT, EP300, USP14, IL25, SYVN1, IGHMBP2, PSMC1, PCDHA1, VTCN1, CLDN19, CDC73, ALAS1, RNF41, LCMT1, PCLAF, HPRT1, GRK4,
HEXB, HP, KATNAL1, CDK4, CNN1, MCM6, DNAJA1, PLXNA2, MFSD2A, SOX21, USP9X, ITPKC, ATP6AP1, CCL17, NPR2, KIF3A, SALL1, ACTN4, TNKS2, RAC1, CCNG1, HOMER1, ARHGEF4, PRDM14, ATOX1,
PRKCZ, OR10A5, LIN9, TNFRSF13B, RIPPLY3, DUOX2, MIR206, NLGN2, STEAP4, CASK, BAHCC1, ARAF, ACP1, SCN7A, SERPINI2, ADAMTS5, IL2RG, SATB1, OVOL1, BARD1, SP2, TPP2, PKD2L2, RYK, LMAN1,
FJX1, ARHGEF6, FUT7, ARRB1, CDKN2D, CHUK, FOXO6, SPINT2, DPPA5, KAZN, EGF, PRMT1, GMNN, SENP6, IL33R, DNMT1, HS6ST2, STAR, FGFRL1, B9D1, MYCL, TMEM100, LSAMP, CD300LG, DAB1,
HERC1, CD200, PTCRA, HDHD2, SNAI3, BGLAP, PRDX4, IL1RAP, EIF3C, NEUROG3, PRDX6, ANKRD13A, EFNB1, ARCN1, ST18, DNAJC19, DAG1, LRIG1, MAPK13, LAMTOR1, MYO18B, GALNT13, PTPRB, TRIM50, CCNA1,
RETN, RPH3A, ROS1, DACT2, SFSWAP, MORF4L1, ZFHX3, MAFA, SYT5, MAP4K3, CHI3L1, HES7, ZIC2, CC2D1A, CCBE1, ERAP1, CDC50A, IDUA, TGFBR1, SYTL2, GZMA, TJP3, VIPR2, FPGS, CELF1,
KLHL20, TMEM107, ELOVL5, SARM1, GBP3, MLANA, TP53INP1, RAMP3, LHX5, HBZ, CHST8, NSD1, BTN1A1, TERF2, ACVR1, SMTN, NEAT1, SEZ6L2, ATAD2B, TEX101, TECPR1, ADNP, NPRL3, GFI1B, C1orf56,
BNC2, OPTC, SRY, NPY4R, CHIT1, FCER1G, MYOG, NMBR, CNTNAP1, FIGLA, SSTR5, ARHGEF18, DSTN, FBXO2, HPS3, TNFRSF14, AZIN2, SLC4A2, KCNMB1, DMP1, NUP155, ADGRF5, CYSLTR1, MC5R, ACVR1C,
PARD3, MBNL3, FEZF1, AQR, EDNRA, AQP1, ARL6, TFAP2E, HADH, TFAP4, CD3E, CMIP, PRMT6, GABRA3, RNF141, SLC18A2, INTU, PLEC, SRSF1, CXCL10, IFRD1, FUT2, CRLF3, RHBG, P2RY2,
PLEKHM1, CD52, COX17, DPY30, DSG1, NAGLU, SCN2B, WFS1, OTOG, GPR68, HOXC4, PAK2, SFTPC, OAT, HSH2D, VEZF1, LAT2, HTR1B, HPS5, FKBP8, ZP2, TMF1, BARHL2, PATL2, HPGD,
ACADL, CHRNG, G6PC2, GSC2, HMX3, RBPJ, HSPB1, TAAR5, ATM, IRF6, SLC40A1, ADAM21, STEAP3, H19, SMURF2, FTH1, UBE3A, MAP4, STAT5B, MMP7, ERBB2, SCLY, PNPLA8, BRCA2, RNF128,
LHX1, ATAT1, SPTBN2, MMP2, TLR4, NR1I2, CLN8, BBS5, RCHY1, MAP3K5, DDAH1, PTRH2, DPPA3, NR1H4, NDUFS6, ASAH2, EVL, AKAP8, CDH1, DAXX, HIVEP2, BMP2, PROKR2, KCNA10, HTR1F,
SREBF1, ATG7, AFG3L2, PDCD1LG2, GNG2, ELDR, NOXO1, TAB1, RNF31, PRKD1, BOC, EPB41L1, BTF3, BMP15, FOXM1, RAD51C, RGS7BP, FUT9, EHMT1, MMP28, SHARPIN, ZC3H4, RBFOX3, OOEP, CEBPE,
UCHL1, PRKACB, NEU3, VPS51, MPIG6B, DTNB, NYX, EDN3, ACADS, WDR55, BMP8A, CTC1, ASF1A, CACNA1A, STK11, FYB1, COMMD3-BMI1, SERF1A, EMX1, RORB, AGTR2, CD80, HAUS3, SOX15, TRAPPC6A,
MAN2C1, TDRKH, POU2F2, STK3, CTH, ASPNAT, GDI1, FNDC3B, MCM4, NPAS2, HOXC10, TECTB, SAMD9L, CD300LB, WDR19, NTSR1, FGF14, KEL, IL1RN, VEGFD, SLC17A6, XRCC6, HTR3A, CSHL1, TMED2,
NFAT5, SAMD4A, TAF4B, NDFIP1, RAB27A, HYDIN, KRIT1, DNER, LIN28A, RTN4R, MAP3K2, SLC7A5, DUSP2, NEK6, BMPER, DICER1, NENF, DDX11, FOXD2, PPP1R1B, EPGN, IGHM, SMURF1, CC2D2A, SLC16A2,
PIWIL1, DCHS1, CIP2A, CDC14B, ST6GAL1, RAG1, SIRT6, PAK6, ARHGEF5, SLC9A4, CSF2RB, SOX4, ESPL1, CISH, RGN, TFRC, KDM1B, SLC35D3, SP3, RBP4, TBCE, NPPB, MAPT, MST1, KIFBP,
FGF19, TRAIP, F13A1, TLE3, NEIL3, GNAT2, SEMA7A, PRKCI, CYP26B1, FTO, HOXA11, WDR35, NOTCH4, SFRP1, CTSC, ARHGEF9, MOSPD3, DRD2, GATA6, PPP5C, CHRNB4, PDLIM5, CDH2, KCNJ3, CAMK2D,
POLM, SPTLC2, HIKESHI, RPL27A, DRAXIN, P2RY4, TLX2, RBCK1, MOV10L1, CAPG, GPR183, USP38, GSE1, GJD3, BIK, DPP6, RDX, TELO2, CELSR3, COPG1, SEPTIN3, SPNS1, KIF20B, CPLX4, TGM3,
PRKCQ, VAMP1, ATXN1, NIT1, APOF, DNAI7, CXCL9, POU2F1, MGP, IGLL1, GRIN3A, NBEAL2, RARA, RFNG, IGDCC3, TUG1, CYB5R2, UROD, GBP5, CCT3, COQ7, SERPINE1, CDAN1, SLC35A1, DNAJC5,
GPR85, MGAT5, HBS1L, CCDC134, NEO1, SH3BP2, MXRA8, VDAC1, TSSK6, LPAR2, GNGT1, GRID2IP, CASQ2, SLC4A3, SLC1A1, IL17A, SLC39A3, ACT, HGD, TRPM4, POLK, KRT1, CLSTN1, PDCD2, CAMLG,
PRADC1, NAB1, PRM1, BRPF1, SERPINE2, MAPK8IP2, BBS12, TRIM3, CIDEB, PTPN2, FANCL, PMM1, CCDC57, INTS6, UMOD, IRS1, IRAK2, ING2, TCF3, PSME1, CRADD, SLC1A2, DRD3, AKT3, TLN1,
MSH6, AVIL, CNOT3, GJB6, MEOX1, IRX6, RYR1, UBL4A, CHRM1, REEP5, UOX, FCGR3A, FSCN2, MYH6, CLN5, HFE, ARMH3, KDR, PDYN, RHOT2, DND1, TMEM231, NKX6-3, STK36, COL4A2,
RXRB, CRYM, RIT1, PKM, DCSTAMP, CPS1, IFT38, RALGAPA2, EPHB6, COL5A3, PLCL1, MAP4K5, DHX9, POLR2A, SLC52A3, KMT2E, AMER1, GRK2, AGPAT3, WDR77, ATL1, ALKBH8, PRPSAP2, PTPRJ, IL12RB1,
BST1, RGMA, VTN, PRKDC, STX1B, EGLN3, GRM7, MMP8, ANGPT1, TH, IL1A, PMS2, PIGF, LPAR5, TASP1, BHLHE22, SRD5A2, TEKT2, RACGAP1, PTTG1, LOC729458, SPAG9, LHX6, HOOK1, MXD3,
LUZP2, PRKAR1A, TGS1, OSMR, SMN1, KIRREL1, GRIN3B, STAG3, HIF1A, GPR17, HSBP1, NKX3-2, CCR4, IRS4, DNTT, TAS1R2, SEPTIN8, RBM20, SLC29A4, ATG4B, CD1D, FERMT3, CFL2, SPEM1, IL12A,
OLFM1, BOLL, PSTPIP2, RBM44, WAPL, CTSA, IL23A, SCTR, PEX5, GPR50, BAK1, NUP214, CNGA4, TAGLN, DLG3, RGS6, ATP8A2, LAMA1, LRCH2, COX19, KRT27, OGFOD1, OR51E2, BFSP1, NID1,
SNCG, PLXNA4, MIS18A, MAP3K3, IBSP, OAS1, FA2H, MTBP, ENO1, THOC5, PLA2G10, PFDN1, NHLRC1, TRPS1, MDC1, ZFPM1, GSTA3, CEL, KY, SEC61A1, RFK, IL2RB, ZFAND5, RLBP1, SLC25A13,
SELENON, MTMR3, MYO1G, WTAP, MTTP, CRHR2, SLC10A4, GLRA1, LUC7L, YDJC, VPREB1, SLC26A7, EPHA2, LBP, FMOD, FGF3, CAMK2B, TGM4, BDKRB2, SLC30A4, PHLPP1, CHORDC1, CLNK, PLPP1, CDC7,
ATAD1, NRDE2, HEXA, LMO4, CAPNS1, MMP24, SEMA4G, ING1, ATP8A1, C14orf119, LMTK1, AGPAT2, EPS8L1, WNT3A, PPARG, STARD13, AVPR2, CLN6, PPIA, MLKL, KTN1, POPDC2, SLC13A2, ROR2, EIF4G1,
COL8A1, COA5, STAT3, MECP2, UFD1, SNAP29, GATAD2A, MFN2, RAPGEF3, PTH1R, MORF4L2, TRIP11, DCLK1, CENPC, PSMG1, MTFMT, IL17C, RASL10B, FHL1, FBXO45, KCNJ6, HIP1, GIT2, RGPD1, USP5,
FXYD2, PLXND1, CCL19, COL5A1, SLC17A9, MAN2A2, MSC, PCCA, AGRP, SRGN, LXN, SHISA4, ADRA1A, OTOP3, PPP1R9B, STEEP1, CXCL13, TBC1D23, KAT5, NIPBL, EMID1, FAAH, CASP3, LIPC, CST9L,
RPSA, GLRA2, UBA3, COL15A1, PARP1, LIN7B, KSR2, LDB3, ELOVL1, DAB2IP, CDKN2C, ACTR6, LHX2, ARHGAP18, CHEK2, VEGFB, KISS1, WWTR1, KLHL18, CRY2, SLC52A2, TRIM63, TPM3, ABLIM1, UXS1,
PLEKHM2, DEFB1, HEPH, CD9, HES1, TCL1A, KCNAB2, NDUFA5, RPAP2, PIWIL4, FOLR1, SIPA1, SH3GL1, PTPRO, FOXP1, PITX2, PTPN22, CREB3L3, PES1, GALNT1, EIF2S1, APH1B, BCL2L10, CTCFL, PPARGC1B,
TBC1D14, KCNV2, LY96, SLC2A10, GGN, SIRT2, TMEM14C, CPA1, RALGDS, XIAP, LTF, POMT1, NASP, TLR3, CBLIF, PDCD10, PPL, HMBOX1, PTPRM, INPPL1, OLIG3, PAFAH1B1, XIRP1, RNF169, APOE,
AIMP1, SLC38A10, CASP14, NINJ1, JMJD1C, WT1, YWHAQ, SIX3, GM2A, PICK1, CPEB4, KIF22, CMTM6, TBX6, SOCS3, SPINK5, MAP2, SERTAD2, ADGRL3, SAG, PRSS27, PRPH, PIP, AFP, JARID2,
AP4B1, MAS1, NKX1-1, AFF1, APC2, AQP9, UNC13B, ACTN3, DOC2B, CLSTN3, GARS1, GADD45A, BCAR3, LHFPL2, CRIM1, MTCH2, AKAP6, ADORA2A, RXFP1, NCOA6, WNT9A, THEMIS, TGFB2, LRRK1, TAMALIN,
MC3R, CDC45, SYDE1, MEP1B, ITPR1, TPX2, COL4A3, TNFRSF17, F2RL1, KIF17, GPIHBP1, TOR1AIP1, ADGRB1, SPI1, NAMPT, TMEM38B, TPST2, FOXP3, AGPAT5, PTBP1, LECT2, TEAD1, TAF6, ST3GAL5, MED24,
FOXE3, EHHADH, BAX, CHRNE, ILDR2, NPHP4, MARVELD2, SUCO, GALP, CLTRN, GNE, CD48, PRKCH, ACSL4, PTAFR, PKN1, VPS18, UBR3, MRPL41, ANKS6, HRK, PLCG2, S100G, ALOXE3, CRPPA,
SGCB, MADD, DPYSL2, SALL3, ACTB, DGAT1, PIP4K2A, GJB3, ADRA2C, DEPP1, COL12A1, ERCC2, TOMM34, OLIG2, EPG5, GDF15, CYP1B1, PLEKHB1, SQLE, ABCB11, KLF10, MIR208B, RAB25, GRID1, RAB23,
SHISA3, PDGFRB, COPS5, G0S2, MIR210, EYA1, KL, NLRC5, GPRASP1, ICA1, STRA8, CCL5, GRIN2C, MYT1L, SMYD1, PDS5A, NR2F2, TUBB3, PLIN2, CCNE1, CTCF, MARCO, MAB21L4, TBX20, GEM,
MTFR1, AKAP1, DSP, CAMK2G, ATG3, SLIT3, PLA2G1B, VPS13A, NRF1, G6PC1, NUBP1, HLX, AIRN, CACNA1D, FARSA, ATF5, MC4R, GAB1, SCGB1A1, KRT4, CYBA, RASA4, EDA2R, RAMP2, GTF2H5,
SMARCC1, HMGN1, STARD8, TCEAL5, ATP4A, A4GNT, INPP4B, DNASE2B, ITGAM, TULP3, PCOLCE, ADRA1B, ARHGAP5, PRPF8, IRF7, ITGA8, RBM39, BBS4, NRN1L, EFNB2, MAP3K12, GABRD, SPPL2A, AATF, ZDHHC17,
ACTR3, GRIA1, DMD, MVP, KRAS, WNT10B, MACROD2, DGAT2, ACSF2, PROK2, SIRT5, LYN, MCOLN1, FLOT1, PON3, ZNF423, LAMB3, ADAM1B, HORMAD2, MYCBP2, MAL, ADAM22, IL17RC, ITGA2, IFT88,
TDP1, TNFRSF21, ZZZ3, KAT14, UNCX, GATA1, PHC2, FBLN1, CLDN4, TCTN1, POGLUT1, ULK2, NLN, AVPR1A, ALCAM, RABL2A, IDH2, FH, RASSF2, MGAT2, MIXL1, CYP7B1, RBM41, IGF2, OGT,
G3BP1, DLL3, RHCG, EPHB4, WDR83, LMNB1, SHC2, NQO2, ANK1, GPRC5B, PGLYRP2, CAVIN2, SMAD4, CUL4B, ZNF830, KDM8, POLR3G, ST8SIA2, TXNRD2, SLC6A18, CLCN1, TMPRSS13, SOD1, FMN1, CSK,
MAP2K6, RPGRIP1, ARL13B, CXCR2, TADA3, GSTZ1, GIT1, PERP, RDH16, DTNBP1, CRKL, CTHRC1, CTNNBIP1, SIX1, PENK, AGA, MESP2, STARD5, RAB5C, CASP9, EGLN2, ETV2, SERPINA12, EPHA7, STON2,
KRT10, GP1BA, CHSY1, IDO1, USP10, FOSL2, PDSS2, HADHB, IGFBP2, MAPK6, CHKA, OPRK1, PRLR, TMTC3, AMBN, GLE1, ALG13, FANCD2, DKK1, HCST, BMPR1A, DSCAML1, RNF5, GDF7, GPR87,
RPS19, DCP2, ATF6, KCNQ5, PGM3, SNIP1, ALB, PAX1, MMP16, PROC, TTC21B, ADAM2, HIF3A, STRA6, MAD2L2, ARPC1B, LOC102724788, PCGF2, HMGA1, TRAF2, HSF2, ITGA7, ATP1B1, ZNF385A, NHP2,
CXCL14, PRKG2, PTPRG, SV2C, SYNE4, MRPL10, ENG, FOLR2, SLC30A8, RP1, TEAD2, FAIM, TBKBP1, DZIP3, CDK2, IQGAP1, ROBO3, CAMKK1, PHF5A, EEF2, ZFR, PRKAA1, ERO1A, CDH5, CIMAP3,
IFNAR1, MCM9, GTPBP2, LRMDA, RAPGEF2, NCAPG2, UCHL5, SERPINA6, CSF2, P2RX2, DCK, ZNF704, ZDHHC21, OTUD5, ARPP21, PPME1, PARP10, TERB1, PEX7, TUT4, NF1, SLC32A1, CUL9, VAMP7, PLCB2,
MPI, SC5D, HSD11B2, TRAT1, APRT, PPARA, CIRSR, DNAAF2, CPB2, LNX1, IL34, NCAN, PRAM1, INSL3, CLDN16, CLCA2, RTN2, SCD, AQP7, PIGR, MME, FCMR, AGTR1, CYP8B1, IL36RN,
IFT122, TP53, ABCB7, HRH4, AOAH, ILKAP, BCLAF3, PLK2, CRX, KIDINS220, RGS4, SNRPE, NAGA, S100A1, CROCC, FSHB, FBXL5, SERPINB4, AGO4, ASH1L, MOG, ITGA2B, PLEKHA5, HSPA5, TFCP2L1,
RSPO3, PFN2, CHRNA5, SPEN, TMPRSS6, RBM5, NPR1, PTS, ITGB7, SLC6A8, IGF1, BAG1, PTPN1, DGKE, MSGN1, CNTN6, NEDD4L, PTCH2, SLC30A1, TECTA, ADCY5, DNMT3B, RPS6, CPT1A, EMD,
SLC19A2, NGRN, MAPKAPK2, DOCK5, LRPAP1, ZFP42, TAL2, CD4, PNO1, BDNF, PFKM, MTOR, WWP1, FOXP2, VPS35, TBX21, HTR1D, RAG2, NCSTN, ACSL3, PRLH, POLR3F, TSC22D3, ANO2, KIF27,
DMRTA2, FARP2, ANXA5, FGF18, DBH, EPCIP, PLTP, ONECUT2, XRCC2, NTAN1, SLC5A2, TIMP2, PDC, MAP2K2, FN1, SLC1A3, FXYD1, PODXL, HS2ST1, SLIRP, RAD21, DIABLO, NREP, CD101, NEFH,
NES, NXPH4, ZRSR2P1, MRTFA, PRSS56, GRK5, GBA2, SLC14A2, NFE2L1, KMT5B, CRMP1, TREX1, IRF5, CA9, SHC1, CALD1, COL17A1, TRDC, TLR1, ASZ1, LHX9, PMP22, APLN, SDC1, SKAP1,
SNX13, ADRM1, LMBR1L, IHH, ATXN3, CHRNA2, SLC7A9, FFAR4, CLEC5A, CNGA3, DOT1L, TRIM28, PRPF3, CHRNA9, EIF2AK2, GSTA4, RBM15, SYNGAP1, IKBKE, CKM, HMMR, NBR1, VTI1B, ECEL1, COL13A1,
HOXB9, TMEM119, COPS4, DUSP26, MAP3K4, GRIN2D, ARSA, DPT, HMX2, LIMK2, SUPV3L1, AFF3, FERMT1, LCP2, RARB, COX4I2, PLAC1, MRNIP, MTERF3, PHF13, LHX4, PDLIM1, DOCK8, IL4I1, ADORA1,
PTPRT, P2RY1, FOS, CNIH2, PHF2, ELMO1, FGF8, SS18L1, CTSD, TXNDC12, ATP2B2, SMTNL1, SCN4A, TGM2, SRR, CBLC, SP1, DDB1, NANOS3, NCOA2, PPP1R3C, PDE7A, RANBP9, CLEC4F, EHD1,
INTS1, ATP7B, PTGFRN, KAT2A, ALPG, STK25, EVPL, MARK4, EPHA5, HTT, DYNLRB1, DMTN, LNPK, ITGB8, PDE6B, LRP1, BARHL1, FBN1, MDGA2, RASGRF1, CYP46A1, TRHR, FKBP10, MSRB3, LATS1,
RYR2, HDC, TSHR, CYP51A1, NPHP1, SLC11A2, PAM, CD27, NKIRAS2, ICAM5, FGL1, F2, DYNC1H1, PELO, KPNA4, TBX3, MIR22, CUL4A, GPX4, INPP1, GLRX2, DSPP, SLC17A8, COMT, HIRA,
FCRLB, PEPD, PIP5K1B, KRT2, CACNA1B, MPZL3, CLCNKB, ITGA6, GRID2, IRAK3, SSTR4, SCN1B, SLC4A5, G3BP2, TTN, MCPH1, FCGRT, SRGAP2, HGF, SLC6A3, PCDHAC1, KMT5A, ZGLP1, GNRH1, PEX13,
LARGE1, BASP1, WEE1, CEACAM16, ABCG5, P2RY13, DVL3, RBM10, MTM1, BEST1, KMT5C, PRDM5, PTGS1, CHP1, MBD3, WNT11, SP4, PDIA3, NFIB, CASP4, CD200R1, USP42, HERC3, PAX5, RPS6KA6,
CRIPT, ADAMTS6, ROBO2, UBR4, NUP85, ANGPTL2, TRIM27, MEI1, ATP1A1, MAP3K10, CR1L, PROP1, RPTOR, PTK2B, STRAP, RPS6KA5, NR3C2, CYP4F12, SLC2A9, UBA6, NRG3, SULT2B1, DLGAP3, ACRBP, GFI1,
GTSF1, RIPK1, MIGA2, TARDBP, GAB2, CAMK4, DEGS1, GNMT, SSRP1, ADRA1D, SEMA3F, NCOA5, NCK2, SSBP1, JUP, DNAAF3, IL9, MRAS, EVX2, HAT1, H1-3, ASGR1, FFAR1, CD3G, HDAC7,
ACD, AIP, ARHGAP19, NR0B2, APLP2, LRP4, VLDLR, SUN1, BATF2, SLC47A1, AOC3, PRRX1, SNAPC4, SLX1A, DAGLA, B3GNT5, PF4, MKNK2, TMEM79, DLX1, LAMB1, ST3GAL4, NFIC, PLCB4, COL27A1,
RIF1, A2M, GLP1R, SPARCL1, GPR179, TUBG1, IFIT2, MARK2, PNPLA2, FOXF2, ODAD3, KISS1R, SLC25A40, BBS1, TP53BP2, SPEG, MIR9-2, ELF3, NPY1R, EIF2S2, KALRN, MSN, PIM1, BCAT2, BRD7,
SIGMAR1, KLF4, DOCK2, RD3, RBM19, GP5, RHCE, ITGB1BP2, BLK, EN2, KIF7, HYAL2, PTGIR, HELZ, RDH12, CERT1, SPTLC1, MUC19, GLMN, LRIG2, RALB, NPHS2, SCARA5, HOXC9, MYBPC3,
PHOX2A, NUAK2, MAGI2, SNAP25, JADE1, GLI3, RHOF, MFSD8, KRT7, TNP1, SLC30A7, IL20RA, ALAS2, H1-8, ABCC2, FAS, MIR181D, ACAN, CUX1, SLC8A2, FASTK, MTHFD1L, ARID4B, CNMD, GRIK5,
TRIB2, RALGAPB, PPP1R3A, M1AP, TEKT4, WFIKKN2, BNIP3, PTPRS, KIF19, SNORD50A, RAPGEF6, NSRP1, SETDB1, KCNK6, EIF4E3, CPT1B, DAPK1, HSD17B2, MKKS, NME2, SLC25A4, STOML3, SEH1L, TNNI3, STX16,
TFE3, OTX2, COP1, CDC6, ONECUT1, EPN3, PXMP2, SLC9A8, PRDX3, RDH13, OS9, PFKFB3, SEC16B, NME7, TUBA1A, CPLX3, COMP, CACNB3, GLRA3, MEP1A, VWA1, RBP3, DIDO1, PCDHGA1, IFT80,
IL22RA1, C6, NACC1, MUC1, LRRK2, NAGS, PAX6, C5AR2, YBX3, RIMBP2, PDPK1, KIF5B, EDIL3, OTOS, CD7, CLCN3, ATP8B1, RECQL4, SLC25A21, RPS18, NELFB, NFASC, RPS28, GABRA4, ITGAL,
POLE, PLA2R1, TMEFF2, KANTR, NLRP6, MMP17, FUT1, POLG, SPATA22, GLG1, EXOC4, CTNS, SLN, RHEBL1, MSR1, NDE1, NOX1, CACNA1E, LGMN, WNT3, INSM1, CYP17A1, TPCN1, VCAM1, TFR2,
RTL1, RARS1, CYP3A7, SECISBP2, ECM1, SV2B, ZBTB20, NUP98, F2RL3, CD59, NKD1, SAPCD2, CAPN9, BRWD3, LTA4H, CA3, GP6, GNRHR, SLC12A6, VSIG4, ERCC3, S1PR4, SSPN, PTH, SMUG1,
CTNNA2, TMC1, FGF5, FAF1, CNIH3, APLNR, RSPO2, PRDM1, SLCO2B1, ROR1, TALDO1, HDAC6, NRG1, KLRK1, SEA, CRH, NTNG2, TNFSF14, SLC12A5, STX1A, SLC5A1, IDO2, CCN2, CYBB, ALKBH5,
POLR1B, FABP6, PDK2, KCNK1, DKKL1, VPS54, LGALS3, NXF2, TMEM132A, APOM, ERP44, DMC1, RUNX3, SP8, HHEX, PLA2G5, SPSB2, CARD9, NUMB, SLC6A15, TYK2, KLKB1, FLNC, SIRT3, VAX1,
MEI4, CCNF, GHSR, COL4A1, SLC6A13, KEAP1, KRT9, NIP7, HNRNPD, MSH2, IGF2R, C19orf67, NOD1, RRAGA, ATF3, IPPK, SPMAP2, DZANK1, UBAP2L, LGALS9B, PDGFRA, COL7A1, SLC27A4, USP18, PLIN5,
DLD, HCRTR2, HIP1R, UPF1, MESP1, DPP4, FRMPD4, ADAM15, HOXA9, CNTN4, PABPC4, PCYT2, PARP4, SMCO2, FPR1, ANKRD11, CLEC10A, HDAC2, P2RX6, C10orf120, H6PD, OTOP1, TMPRSS15, ABI2, WASF1,
LBH, INHBE, PRDM16, ETHE1, BACH1, ESRRB, DNASE1, SDC3, MYOF, YY1, PHB2, MFRP, ARHGDIG, GIMAP1-GIMAP5, AGRN, CLCF1, EGFL7, BRD1, GNG3, MYL12A, TPMT, IGSF9, NUP50, P4HA1, WNT9B,
CDK5R1, PCSK1, GPM6A, MYCN, TSHZ1, TBC1D32, CCDC7, CBFB, COBL, SELENOK, KLK8, QKI, RAF1, COL8A2, IL6R, ZNF277, HAS2, SSB, TMEM204, NOX3, CRYBA1, GINS1, SPAM1, HSPG2, FOXA3,
IKBKG, SOCS6, ASPRV1, OPA1, RASIP1, EGLN1, CTNND1, SIGLEC9, NAV2, CARD10, CCNT2, CBLN4, PIK3CG, SPACA1, COLQ, KCNIP2, WNK1, MMP14, GGT1, UBE2I, LCH, UIMC1, SEMA5A, PRMT2, RBM4B,
RNF17, CPLX1, PLEK, TLL2, XPC, THRA, SIN3A, RHOB, ADAM23, FKBP4, DCAF1, THBD, BACH2, CATSPER1, SESN2, FKTN, ESRP1, PIDD1, AR, STK32A, SYP, NUPR1, SLC11A1, SLC24A2, WNT8A,
HAX1, WNT4, ADGRL1, ZMPSTE24, MDK, ATF7, SLCO2A1, TLL1, ARID3A, AQP3, PRPH2, ABCC3, PITPNB, BHD, PLAU, KCNH2, HDAC8, TRIM2, IKBKB, AQP5, UBE3B, B4GALT1, APCS, INA, CHD7,
SLC19A1, DNAJC3, CABP1, FAH, KRT76, SEC24D, TRIM25, GNAO1, ESRRG, NRTN, SCARB1, PML, CRB2, CMKLR1, ERN1, CSRNP1, ADAR, THBS3, CLDN1, SIGLEC8, UBASH3A, SRSF4, FAP, LMBRD1, C4A,
SUV39H1, ZFAND2A, ATP2A2, RBP2, KMT2D, SPR, GTF2I, GPAT4, RSPO1, CLEC4M, MATN2, KRT25, CCNDBP1, SAMHD1, SLC6A6, ACTG1, PRG4, LLGL2, EPS15, COX7A1, MED31, LZTR1, GGA2, HOXB1, PON1,
DIAPH3, LILRB4, RGS2, TBC1D4, SLC25A19, ABCA7, GNAZ, FGFR2, F12, LAMP2, NCK1, AMBRA1, CHDH, ACLY, ECE1, F3, CHST6, RIC1, CA2, HPS1, PTEN, SCEL, HAS1, DCN, CTPS2,
GCNT2, ELOVL2, PLAG1, ESX1, IL3, IGKC, ADGRA2, ACTL6A, LRRN2, STIM1, SYCP3, CDK2AP1, ATOH1, CTSZ, IL27RA, USF2, TICRR, PTPRD, PPP1R13B, SMAD6, PLK3, MYMK, MTURN, TINF2, POR,
MC2R, GAMT, GATM, KERA, DAPP1, LAMA5, GPM6B, RXFP2, DPH1, SEC24A, PTPN3, SNTA1, GNAI3, TSG101, F5, NDST3, CERS6, KHSRP, RABGEF1, SOX1, SIGLEC1, PALS1, SLC15A1, HMGN5, BMP7,
DVL1, POPDC1, SRRT, SUMO1, CSMD1, SHISA5, RANBP1, TRAF3IP3, SORBS1, FGFR3, CRTC1, LRRC4, MNAT1, VPS72, KPNA6, SORT1, PEX5L, SEC23B, SYT1, LRP1B, SOBP, SOX2, ITPR2, DGKB, NDP,
EGR2, UQCRFS1, NUMBL, EPB42, ADORA3, TMEM123, RC3H2, FKBP1B, HLA-DOA, C6orf89, CCM2, TOB2, GJD2, CCDC33, RPS6KB1, ACP2, SMAD2, RHEB, TBR1, MIR34A, DVL2, MYLK2, USP44, GPR3, CYP4A11,
FOXL1, NDN, SPIC, APC, LYL1, PDE1B, CPT1C, ADD1, ESCO2, ITGB2, NLRP10, EEF1A2, NTSR2, HOXA1, ALDH1A3, SH2D1A, PRDM2, LPCAT1, GRM1, DAP3, BMPR2, TMPRSS3, CTSV, SLC8A1, SOX18,
FHIT, PLXNB2, CRLF1, PASK, WDR37, PIAS4, CLOCK, RCAN1, CLDN18, ADCY3, CLEC6A, SERPINB2, COPS8, ARRDC3, SOX3, RBBP6, CTBP1, FOSB, NOVA2, GEMIN2, SPRY1, CD247, SPIN1, GSTP1, GDNF,
GNG7, RRAS2, FAM151B, MYO10, MTA3, CR2, ENC1, DLGAP5, LTB4R, NXNL1, GABPB1, LMTK2, UFL1, PDE6C, DPH2, VKORC1, MIR192, UBR5, CXCR1, DMRT1, MKNK1, PPM1F, ASPA, PLD6, CFAP36,
MAPK12, SIRT7, CX3CL1, NR2C1, PPT2, RASGRP4, NEU1, IDE, CDH8, BST2, NOS3, GIMAP6, PRIMA1, GRM4, UROS, ASH2L, LAX1, MPZ, FBXW4, PGLYRP3, PRAP1, CUZD1, DRD4, SLC26A5, SERPIND1,
MAP1LC3B, AK7, SLC26A1, TXN, CGAS, SLC5A7, PON2, GPX3, PDE4B, ACSS1, KCNJ15, PSPH, GPRC6A, SETD5, ABCE1, NEUROG2, ZMIZ2, PPM1D, ZNF35, CARF, CSRP3, AKIRIN2, BEX1, E2F7, SNX1,
SULT1E1, CSN3, GAR1, BUB1B, SEMA3C, LAMC3, FURIN, MCU, COPS6, PPP1R16B, FOXG1, S100A10, KLF17, TERF2IP, EIF3M, CENPE, TFF2, HIPK3, LAMB2, TNIP1, SLC12A8, TAC3, NDRG4, CAND2, GRAP
